Serine-arginine protein kinases (SRPK)
Drosophila melanogaster, FlyBase gene groups

Identifier: FBgg0000235
Parent terms: subgroup of Cmgc kinases (CMGC)

Members (3):
- CG8565 (uncharacterized protein)
- SRPK (SR Protein Kinase)
- Srpk79D (Serine-arginine protein kinase at 79D)
